muscle cell fate specification
Gallus gallus, Gene Ontology annotations

The process in which a cell becomes capable of differentiating autonomously into a muscle cell in an environment that is neutral with respect to the developmental pathway; upon specification, the cell fate can be reversed.

Identifier: GO:0042694
Parent terms: is a cell fate specification; part of muscle cell fate commitment
Aspect: biological process
Evidence codes: IBA biological aspect of ancestor

Genes annotated directly (2):
- MYL2 (myosin, light chain 2, regulatory, cardiac, slow): involved in, IBA
- P02610: involved in, IBA
